Set: cytoplasmic vesicle membrane
Species: Homo sapiens
Database: Harmonizome dataset GO Cellular Component Annotations 2023
Description: The lipid bilayer surrounding a cytoplasmic vesicle. (Gene Ontology, GO_0030659)
Link: http://amigo.geneontology.org/amigo/term/GO:0030659
Set type: cellular component
Association: gene-cellular component associations from curated gene annotations
Measurement: association by literature curation

Genes (390):
ABCA13, ABCA3, ABCA4, ABCG4, ABHD17A, ABHD17B, ABHD17C, ACAP2, ACE2, ADGRE3, ADGRE5, ADRB2, ALDH3B1, ANKFY1, ANPEP, ANTXR1, ANTXR2, AP1B1, AP1G1, AP1M1, AP1M2, AP1S1, AP1S2, AP1S3, AP2A1,
AP2A2, AP2B1, AP2M1, AP2S1, AP3D1, APH1A, APH1B, APLP2, APOB, APPBP2, APPL1, AQP2, AQP5, ARHGAP1, ARRB1, ASB15, ATAD3B, ATP6AP1, ATP6AP2, ATP6V0A1, ATP6V0A2, ATP6V0A4, ATP6V0B, ATP6V0C, ATP6V0D1,
ATP6V0D2, ATP6V0E1, ATP6V0E2, B4GALT1, BACE1, C2CD5, C5AR1, CA4, CACNG2, CACNG3, CACNG4, CACNG8, CAMK2A, CAMK2B, CAMK2D, CAMK2G, CAV1, CD14, CD163, CD177, CD36, CD44, CD55, CD58, CD63,
CD74, CD9, CD93, CFTR, CHMP1B, CHMP6, CLCN3, CLCN4, CLCN5, CLCN6, CLEC4C, CLU, CNGA2, CNGA4, CNGB1, COLEC12, COPB1, CORO1C, CR1, CSF3R, CSPG5, CTSD, CXCR1, CXCR2, DBH,
DCSTAMP, DIAPH1, DLG4, DNAJC13, DNM2, DOK3, DYNC1LI1, DYSF, ECE1, ECE2, EEF1AKMT4-ECE2, EGFR, EHD1, EHD2, EHD3, ENTPD7, EQTN, ERBB2, EXOC3, F3, FABP5, FAM170B, FCGR2A, FCGR3B, FIG4,
FLT3, FMN2, FPR1, FRMPD3, GGA1, GGA2, GGA3, GJA1, GNAO1, GOPC, GPER1, GPHRA, GPR161, GRIA1, GRIA2, GRIA3, GRIA4, HBEGF, HLA-B, HLA-C, HLA-DPA1, HLA-DQA1, HLA-DQA2, HLA-DQB2, HLA-DRA,
HLA-DRB1, HLA-DRB3, HLA-DRB4, HLA-DRB5, HTT, HVCN1, ICA1, IGF2R, INSR, IQGAP1, IQGAP2, IRAK1, IRAK2, IRAK4, IRF7, ITGAX, ITGB1, ITM2B, ITPR1, ITPR2, ITPR3, IYD, KIF13A, KIF1B, LAMP1,
LAMP5, LAMTOR2, LAMTOR3, LDLR, LGALS3, LILRB3, LRP1, LY96, LYN, MAP3K7, MARCO, MCOLN1, MDM2, MME, MOXD1, MOXD2P, MRC1, MREG, MSR1, MVB12A, MVB12B, MYD88, MYO1B, MYO5B, NCF4,
NCKAP1L, NCSTN, NOS3, NOSTRIN, NSG2, NTRK1, OCA2, ORMDL3, P2RX1, PAM, PECAM1, PI4KA, PICK1, PIKFYVE, PIP5K1C, PKD1, PLEKHF1, PLEKHM2, PMEPA1, PSENEN, PTAFR, PTCH1, PTPRC, PTPRN2, RAB10,
RAB11A, RAB11FIP2, RAB15, RAB18, RAB1A, RAB23, RAB24, RAB26, RAB31, RAB35, RAB3A, RAB4A, RAB4B, RAB5A, RAB5B, RAB6A, RAB7A, RAB9B, RAC1, RALA, RAP1A, RBSN, REP15, RET, RFFL,
RHO, RHOA, RHOB, RHOBTB1, RHOBTB2, RHOD, RHOF, RHOG, RHOQ, RHOU, RIPK1, RNF144A, RPS27A, SCARB1, SCARB2, SCARF1, SELL, SERPINB10, SERPINB6, SGCG, SGSM1, SH3BP5, SIGLEC5, SIGLEC9, SIRPB1,
SLA2, SLC12A2, SLC15A3, SLC18A2, SLC18B1, SLC2A3, SLC2A4, SLC30A1, SLC30A4, SLC30A5, SLC30A8, SLC39A13, SLC48A1, SLC75A1, SMO, SNF8, SNX1, SNX17, SNX2, SNX3, SNX9, SORL1, SORT1, SPIRE1, SPIRE2,
SPPL2A, SPPL2B, SPPL2C, SPPL3, STAB1, STAB2, STEAP3, STING1, SVIP, SYCN, TAB1, TAB2, TAB3, TBC1D5, TCIRG1, TEPSIN, TFRC, TICAM1, TICAM2, TLR2, TLR3, TLR4, TLR7, TLR8, TLR9,
TMBIM1, TMED10, TMEM108, TMEM165, TMEM175, TMEM179B, TMEM184A, TMEM190, TMEM67, TOM1, TOR1A, TPCN1, TPCN2, TRAF6, TRARG1, TRIM72, TSG101, TYROBP, TYRP1, UBA1, UBA52, UBAP1, UBB, VAC14, VAMP2,
VAMP5, VAMP7, VAMP8, VOPP1, VPS11, VPS13A, VPS16, VPS18, VPS25, VPS26A, VPS28, VPS33A, VPS33B, VPS35, VPS37A, VPS37B, VPS37C, VPS37D, VPS39, VPS41, VPS45, VPS4A, VPS4B, WASL, WDR83,
WIPI1, WLS, WNT1, WNT3, WNT3A, WNT4, WNT5A, WNT5B, WNT6, WNT7A, WNT7B, ZDHHC11, ZDHHC13, ZDHHC17, ZNRF2
